Gene set: phosphatidylethanolamine binding
Organism: Homo sapiens
Source: Harmonizome dataset GO Molecular Function Annotations 2015
Set type: molecular function
Interacting selectively and non-covalently with phosphatidylethanolamine, any of a class of glycerophospholipids in which a phosphatidyl group is esterified to the hydroxyl group of ethanolamine. (Gene Ontology, GO_0008429)
Link: http://amigo.geneontology.org/amigo/term/GO:0008429

Genes (7):
- ANXA11 (annexin A11)
- CD300A (CD300a molecule)
- ESYT2 (extended synaptotagmin 2)
- MAP1LC3A (microtubule associated protein 1 light chain 3 alpha)
- MFGE8 (milk fat globule EGF and factor V/VIII domain containing)
- NF1 (neurofibromin 1)
- PEBP1 (phosphatidylethanolamine binding protein 1)
